Rbpj (recombination signal binding protein for immunoglobulin kappa J region) (part 1 of 3)
Mus musculus, TFLink, small- and large-scale evidence

Targets (10236):
1500011B03Rik, 1700001O22Rik, 1700010B08Rik, 1700010I14Rik, 1700018B08Rik, 1700020L13Rik, 1700056E22Rik, 1700064H15Rik, 1700069L16Rik, 1700109H08Rik, 1810010H24Rik, 1810024B03Rik, 1810062G17Rik, 2010109A12Rik, 2200002D01Rik, 2210016L21Rik, 2310022A10Rik, 2310033P09Rik, 2310057M21Rik, 2310061I04Rik, 2410002F23Rik, 2510039O18Rik, 2610008E11Rik, 2610021A01Rik, 2610318N02Rik,
2700049A03Rik, 2810021J22Rik, 2810408A11Rik, 3110001I22Rik, 3300002I08Rik, 3425401B19Rik, 4833439L19Rik, 4921504E06Rik, 4930404H24Rik, 4930432M17Rik, 4930433I11Rik, 4930503L19Rik, 4930507D05Rik, 4930519G04Rik, 4930519P11Rik, 4930522L14Rik, 4930524J08Rik, 4930535I16Rik, 4930544D05Rik, 4930550C14Rik, 4930558K02Rik, 4930564D02Rik, 4932414N04Rik, 4933406P04Rik, 4933407L21Rik,
4933408J17Rik, 4933424G06Rik, 4933427D14Rik, 4933430I17Rik, 5730596B20Rik, 6430548M08Rik, 6430550D23Rik, 9130213A22Rik, 9130230L23Rik, 9230106D20Rik, 9430015G10Rik, 9530068E07Rik, A1bg, A230072I06Rik, A2m, A330017A19Rik, A430033K04Rik, A630095N17Rik, A730015C16Rik, A730061H03Rik, A830005F24Rik, A930003A15Rik, AA474408, Aaas, Aacs,
Aagab, Aak1, Aamdc, Aamp, Aanat, Aar2, Aars1, Aars2, Aarsd1, Aasdh, Aasdhppt, Aatf, Aatk, AB124611, Abca1, Abca15, Abca16, Abca17, Abca2, Abca3, Abca4, Abca7, Abca8b, Abca9, Abcb1b,
Abcb6, Abcb7, Abcb8, Abcb9, Abcc1, Abcc10, Abcc12, Abcc3, Abcc4, Abcc5, Abcd1, Abcd3, Abcd4, Abce1, Abcf1, Abcf2, Abcf3, Abcg1, Abcg4, Abhd10, Abhd11, Abhd12, Abhd13, Abhd14a, Abhd14b,
Abhd15, Abhd16a, Abhd17a, Abhd17b, Abhd17c, Abhd18, Abhd4, Abhd5, Abhd8, Abi1, Abi2, Abitram, Abl1, Abl2, Ablim1, Ablim2, Abr, Abracl, Abraxas1, Abraxas2, Abt1, Abtb1, Abtb2, Abtb3, Acaa1a,
Acaa2, Acaca, Acacb, Acad10, Acad11, Acad12, Acad8, Acadl, Acads, Acadsb, Acadvl, Acap1, Acap3, Acat2, Acbd4, Acbd5, Acbd6, Acbd7, Accsl, Acd, Acin1, Ackr1, Ackr3, Aco1, Aco2,
Acot11, Acot13, Acot6, Acot7, Acot8, Acox1, Acox3, Acp2, Acp3, Acp5, Acp6, Acr, Acsf3, Acsl1, Acsl3, Acsl4, Acsm1, Acsm2, Acsm3, Acss2, Actb, Actg1, Actl6a, Actl6b, Actn1,
Actn2, Actn4, Actr10, Actr1a, Actr1b, Actr2, Actr3, Actr5, Actr6, Actr8, Actrt3, Acvr1b, Acvr2b, Acvrl1, Acy1, Acy3, Acyp1, Adam10, Adam11, Adam12, Adam15, Adam17, Adam23, Adam33, Adam9,
Adamts10, Adamts14, Adamts15, Adamts17, Adamts20, Adamts3, Adamts6, Adamts7, Adamts9, Adamtsl1, Adamtsl2, Adamtsl5, Adap1, Adap2, Adar, Adarb1, Adat1, Adat3, Adck1, Adck5, Adcy3, Adcy7, Adcy9, Add1, Add3,
Adgra2, Adgrb3, Adgre5, Adgrg1, Adgrg5, Adgrl1, Adgrl2, Adh5, Adh7, Adhfe1, Adi1, Adipor1, Adipor2, Adk, Adm, Adnp, Adnp2, Ado, Adora2b, Adprh, Adprhl1, Adprm, Adprs, Adra2b, Adrb1,
Adrb3, Adrm1, Adss2, Adtrp, Aebp1, Aebp2, Aen, Afap1, Aff1, Aff4, Afg1l, Afg2a, Afg3l1, Afg3l2, Afmid, Agbl3, Agbl5, Agfg1, Agfg2, Aggf1, Agk, Ago1, Ago3, Agpat1, Agpat2,
Agpat3, Agpat4, Agpat5, Agps, Agrn, Agtpbp1, Agtrap, Ahctf1, Ahcy, Ahcyl1, Ahcyl2, Ahdc1, Ahi1, Ahnak, Ahrr, Ahsa1, Ahsa2, Aif1l, Aifm2, Aig1, Aimp1, Aimp2, Aip, Aire, Airim,
Ajm1, Ajuba, Ak1, Ak2, Ak3, Ak6, Ak9, Akain1, Akap1, Akap10, Akap11, Akap12, Akap13, Akap6, Akap7, Akap8, Akap9, Akirin1, Akirin2, Akna, Akr1b1, Akr1e1, Akr7a5, Akt1, Akt1s1,
Akt2, Akt3, Aktip, Alas1, Alcam, Aldh16a1, Aldh18a1, Aldh1a2, Aldh1a3, Aldh1l1, Aldh2, Aldh3a1, Aldh4a1, Aldh7a1, Aldoa, Aldoc, Alg1, Alg10, Alg11, Alg12, Alg13, Alg14, Alg2, Alg3, Alg5,
Alg6, Alg9, Alkbh1, Alkbh2, Alkbh3, Alkbh4, Alkbh5, Alkbh6, Alkbh7, Alkbh8, Alms1, Aloxe3, Alpl, Als2, Als2cl, Alyref, Alyref2, Amacr, Ambra1, Amd1, Amdhd1, Amdhd2, Amer1, Amfr, Amigo1,
Amigo2, Amigo3, Ammecr1, Ammecr1l, Amn1, Amot, Amotl2, Ampd2, Ampd3, Amph, Amz1, Amz2, Anapc1, Anapc10, Anapc11, Anapc13, Anapc15, Anapc16, Anapc2, Anapc4, Anapc5, Anapc7, Ang, Angel1, Angel2,
Angptl2, Angptl4, Ank, Ank1, Ank2, Ank3, Ankar, Ankdd1b, Ankfy1, Ankhd1, Ankle1, Ankle2, Ankmy2, Ankrd10, Ankrd11, Ankrd12, Ankrd13a, Ankrd13b, Ankrd13c, Ankrd13d, Ankrd16, Ankrd17, Ankrd2, Ankrd23, Ankrd24,
Ankrd26, Ankrd27, Ankrd28, Ankrd35, Ankrd37, Ankrd39, Ankrd40, Ankrd42, Ankrd44, Ankrd46, Ankrd52, Ankrd55, Ankrd6, Ankrd60, Ankrd9, Anks3, Ankub1, Ankzf1, Anln, Ano2, Ano6, Ano8, Anp32a, Anp32b, Anp32e,
Antkmt, Anxa11, Anxa2, Anxa5, Anxa8, Aoc1, Aopep, Aox1, Ap1ar, Ap1b1, Ap1g1, Ap1m1, Ap1s1, Ap1s3, Ap2a1, Ap2a2, Ap2b1, Ap2m1, Ap2s1, Ap3b1, Ap3d1, Ap3m1, Ap3m2, Ap3s1, Ap3s2,
Ap4b1, Ap4e1, Ap4m1, Ap5b1, Ap5m1, Ap5s1, Ap5z1, Apaf1, Apba1, Apba3, Apbb1, Apbb2, Apbb3, Apc, Apc2, Apcdd1, Apeh, Apex1, Apex2, Aph1a, Aph1b, Api5, Apip, Aplnr, Aplp2,
Apmap, Apobec1, Apobec2, Apobec3, Apoc1, Apod, Apol7a, Apoo, Apool, Appl1, Appl2, Aprt, Aptx, Aqp11, Aqp2, Aqp5, Aqr, Araf, Arap1, Arb2a, Arc, Arcn1, Arel1, Arf1, Arf2,
Arf3, Arf4, Arf6, Arfgap1, Arfgap2, Arfgap3, Arfgef1, Arfgef2, Arfip2, Arfrp1, Arglu1, Arhgap1, Arhgap10, Arhgap11a, Arhgap12, Arhgap15, Arhgap17, Arhgap18, Arhgap20, Arhgap21, Arhgap24, Arhgap26, Arhgap27, Arhgap29, Arhgap30,
Arhgap33, Arhgap35, Arhgap39, Arhgap4, Arhgap40, Arhgap45, Arhgap8, Arhgap9, Arhgdia, Arhgef1, Arhgef10, Arhgef10l, Arhgef11, Arhgef12, Arhgef16, Arhgef17, Arhgef18, Arhgef19, Arhgef2, Arhgef26, Arhgef28, Arhgef39, Arhgef4, Arhgef40, Arhgef6,
Arhgef7, Arid1a, Arid1b, Arid2, Arid3a, Arid3b, Arid4a, Arid4b, Arid5a, Arih1, Arih2, Ark2n, Arl1, Arl13b, Arl14ep, Arl15, Arl16, Arl2, Arl2bp, Arl3, Arl4a, Arl4c, Arl4d, Arl5a, Arl5b,
Arl5c, Arl6ip1, Arl6ip5, Arl6ip6, Arl8a, Arl8b, Armc1, Armc10, Armc5, Armc6, Armc7, Armc8, Armc9, Armcx1, Armcx2, Armcx5, Armcx6, Armh3, Arnt, Arpc1a, Arpc2, Arpc3, Arpc4, Arpc5, Arpc5l,
Arpp19, Arpp21, Arrb1, Arrb2, Arrdc1, Arrdc2, Arrdc3, Arrdc4, Arsa, Arsg, Arsk, Art2b, Arv1, Arvcf, Asah1, Asap1, Asap3, Asb13, Asb15, Asb3, Asb4, Asb6, Asb7, Asb8, Ascc1,
Ascc2, Ascl1, Ascl4, Asf1a, Asf1b, Asgr1, Ash1l, Ash2l, Asic3, Asl, Asns, Asnsd1, Asphd1, Asphd2, Aspscr1, Asrgl1, Ass1, Aste1, Astl, Astn1, Astn2, Asxl1, Asxl2, Atad1, Atad2,
Atad2b, Atad3a, Atat1, Atcay, Atf1, Atf2, Atf4, Atf6, Atf6b, Atf7, Atf7ip, Atg10, Atg101, Atg12, Atg13, Atg14, Atg16l1, Atg16l2, Atg2a, Atg2b, Atg3, Atg4a, Atg4b, Atg4d, Atg5,
Atg7, Atg9a, Atg9b, Atic, Atl1, Atl2, Atl3, Atm, Atmin, Atn1, Atosa, Atosb, Atox1, Atp10a, Atp11b, Atp11c, Atp13a1, Atp13a3, Atp1a1, Atp1b1, Atp1b2, Atp1b3, Atp23, Atp2a2, Atp2b4,
Atp2c1, Atp4a, Atp5f1a, Atp5f1b, Atp5f1c, Atp5f1d, Atp5if1, Atp5mc1, Atp5mc2, Atp5mc3, Atp5me, Atp5mf, Atp5mg, Atp5mj, Atp5mk, Atp5pb, Atp5pd, Atp5pf, Atp5po, Atp6ap2, Atp6v0a1, Atp6v0a2, Atp6v0a4, Atp6v0b, Atp6v0c,
Atp6v0d1, Atp6v0d2, Atp6v1a, Atp6v1b2, Atp6v1c1, Atp6v1d, Atp6v1e1, Atp6v1f, Atp6v1g1, Atp6v1g2, Atp6v1h, Atp7a, Atp7b, Atp8a1, Atp8a2, Atp8b2, Atp8b3, Atp8b5, Atp9b, Atpaf2, Atpsckmt, Atr, Atraid, Atrip, Atrn,
Atrnl1, Atrx, Atxn1, Atxn10, Atxn1l, Atxn2, Atxn2l, Atxn3, Atxn7l1, Atxn7l2, Atxn7l3, Atxn7l3b, AU040320, AU041133, Auh, Aunip, Aup1, Aurkaip1, Auts2, Avl9, Avpi1, AW146154, AW551984, AW554918, Axdnd1,
Axin1, Axin2, Axl, Azi2, Azin1, B230307C23Rik, B2m, B3galnt2, B3galt1, B3galt4, B3galt5, B3galt6, B3gnt2, B3gnt9, B4galnt1, B4galnt3, B4galnt4, B4galt1, B4galt3, B4galt5, B4gat1, B930094E09Rik, B9d1, B9d2, Babam1,
Babam2, Bacc1, Bace1, Bace2, Bach1, Bach2, Bag1, Bag4, Bag6, Bahcc1, Bahd1, Baiap2l1, Bak1, Bambi, Banf1, Banp, Bap1, Bard1, Barhl1, Barx1, Barx2, Basp1, Batf, Batf2, Baz1a,
Baz1b, Baz2a, Baz2b, BB014433, Bbc3, Bbip1, Bbof1, Bbs1, Bbs12, Bbs2, Bbs4, Bbs5, Bbs7, Bbs9, Bbx, BC024978, BC025920, BC034090, BC049762, BC051142, Bcap29, Bcap31, Bcar1, Bcar3, Bcas3,
Bcat1, Bcat2, Bccip, Bcdin3d, Bckdha, Bckdhb, Bckdk, Bcl10, Bcl11b, Bcl2, Bcl2l1, Bcl2l11, Bcl2l13, Bcl2l14, Bcl2l15, Bcl3, Bcl6b, Bcl7a, Bcl7b, Bcl7c, Bcl9, Bcl9l, Bclaf1, Bclaf3, Bcor,
Bcorl1, Bcs1l, Bdh1, Bdh2, Bdnf, Becn1, Begain, Bend3, Bend5, Bend6, Best1, Bet1, Bet1l, Bfar, Bfsp2, Bhlha15, Bhlhb9, Bhlhe23, Bhlhe40, Bicd1, Bicd2, Bicdl1, Bid, Bik, Bin2,
Bin3, Birc2, Birc3, Birc5, Birc6, Bivm, Blcap, Blm, Blmh, Bloc1s1, Bloc1s2, Bloc1s3, Bloc1s4, Bloc1s5, Bloc1s6, Bltp1, Blvra, Blvrb, Bmal1, Bmal2, Bmf, Bmi1, Bmp1, Bmp2k, Bmp8a,
Bmp8b, Bmpr1a, Bms1, Bnip1, Bnip2, Bnip3l, Bnip5, Bod1, Bod1l, Bola2, Bola3, Bop1, Bora, Borcs5, Borcs6, Borcs8, Bpgm, Bphl, Bpifb2, Bpifc, Bpnt1, Bpnt2, Bptf, Brap, Brat1,
Brca1, Brca2, Brd1, Brd10, Brd2, Brd3, Brd4, Brd7, Brd8, Brd9, Brf1, Brf2, Bri3, Brip1, Brix1, Brk1, Brme1, Brms1, Brms1l, Brpf1, Brpf3, Brsk2, Brwd1, Brwd3, Bscl2,
Bsdc1, Bsg, Bspry, Bst2, Btbd1, Btbd10, Btbd19, Btbd2, Btbd6, Btbd7, Btbd8, Btbd9, Btd, Btf3, Btg1, Btg2, Btg3, Btnl10, Btrc, Bub1, Bub1b, Bub3, Bud13, Bud23, Bud31,
Bzw1, Bzw2, C130032M10Rik, C1d, C1galt1, C1galt1c1, C1qbp, C1ql1, C1qtnf1, C1qtnf6, C1ra, C1rb, C1rl, C2, C2cd2, C2cd2l, C2cd3, C2cd5, C5ar2, C8g, Ca10, Ca13, Ca3, Ca4, Ca6,
Ca7, Ca9, Caap1, Cab39, Cab39l, Cabin1, Cables2, Cabp1, Cabp7, Cacfd1, Cacna1b, Cacna1c, Cacna1e, Cacna1h, Cacna1i, Cacna1s, Cacna2d1, Cacna2d2, Cacna2d4, Cacnb1, Cacnb3, Cacnb4, Cacng2, Cacng3, Cactin,
Cacul1, Cacybp, Cad, Cadm1, Cadm3, Cadm4, Cadps2, Cage1, Calcoco2, Calcrl, Cald1, Calhm5, Calm1, Calm2, Calm3, Calr, Calr3, Camk1d, Camk2b, Camk2d, Camk2g, Camk2n2, Camk4, Camkk2, Camkmt,
Caml, Camsap2, Camta1, Camta2, Cand1, Cand2, Cant1, Canx, Cap1, Capn10, Capn15, Capn7, Capns1, Caprin1, Caprin2, Capza1, Capza2, Capzb, Card11, Card14, Card19, Card6, Card9, Carf, Carhsp1,
Carm1, Carmil1, Carmil2, Carnmt1, Cars1, Cars2, Casc3, Caskin2, Casp2, Casp6, Casp7, Casp8ap2, Cass4, Cast, Castor1, Castor2, Cat, Catip, Catsper2, Catsperd, Catspere2, Catsperg1, Catsperz, Cbarp, Cbfa2t2,
Cbfa2t3, Cbfb, Cbl, Cblb, Cblc, Cbll1, Cbln3, Cbr1, Cbr2, Cbr3, Cbr4, Cbs, Cbx1, Cbx4, Cbx5, Cbx6, Cbx7, Cby1, Cc2d1a, Cc2d1b, Cc2d2a, Ccar1, Ccar2, Ccbe1, Ccdc106,
Ccdc107, Ccdc110, Ccdc112, Ccdc116, Ccdc117, Ccdc12, Ccdc121rt3, Ccdc124, Ccdc125, Ccdc126, Ccdc127, Ccdc13, Ccdc134, Ccdc136, Ccdc137, Ccdc138, Ccdc14, Ccdc146, Ccdc15, Ccdc150, Ccdc157, Ccdc159, Ccdc163, Ccdc166, Ccdc167,
Ccdc17, Ccdc171, Ccdc174, Ccdc177, Ccdc18, Ccdc181, Ccdc183, Ccdc184, Ccdc186, Ccdc191, Ccdc22, Ccdc25, Ccdc28a, Ccdc28b, Ccdc30, Ccdc34, Ccdc38, Ccdc40, Ccdc43, Ccdc47, Ccdc51, Ccdc57, Ccdc59, Ccdc6, Ccdc61,
Ccdc62, Ccdc63, Ccdc69, Ccdc71, Ccdc71l, Ccdc73, Ccdc77, Ccdc78, Ccdc81, Ccdc82, Ccdc83, Ccdc85b, Ccdc85c, Ccdc86, Ccdc87, Ccdc88a, Ccdc88c, Ccdc9, Ccdc92, Ccdc92b, Ccdc93, Ccdc97, Ccdc9b, Cchcr1, Ccin,
Cck, Ccm2, Ccna2, Ccnb1, Ccnb2, Ccnd3, Ccndbp1, Ccne1, Ccne2, Ccnf, Ccng1, Ccng2, Ccnh, Ccni, Ccnj, Ccnk, Ccnl1, Ccnl2, Ccno, Ccnq, Ccnt1, Ccnt2, Ccny, Ccnyl1, Ccp110,
Ccpg1, Ccr4, Ccr5, Ccr7, Ccr9, Ccs, Ccsap, Ccser2, Cct2, Cct4, Cct5, Cct6b, Cct7, Cct8, Cd101, Cd109, Cd151, Cd160, Cd164, Cd180, Cd1d1, Cd2, Cd200, Cd22, Cd244a,
Cd247, Cd24a, Cd27, Cd274, Cd276, Cd28, Cd2ap, Cd2bp2, Cd320, Cd37, Cd38, Cd3d, Cd3g, Cd44, Cd46, Cd47, Cd5, Cd52, Cd55, Cd6, Cd68, Cd69, Cd7, Cd81, Cd82,
Cd8a, Cd99l2, Cdan1, Cdc123, Cdc14a, Cdc14b, Cdc16, Cdc20, Cdc23, Cdc25a, Cdc25b, Cdc25c, Cdc26, Cdc27, Cdc34, Cdc37, Cdc37l1, Cdc40, Cdc42, Cdc42bpa, Cdc42ep2, Cdc42ep3, Cdc42ep5, Cdc42se1, Cdc42se2,
Cdc45, Cdc50a, Cdc5l, Cdc7, Cdc73, Cdca2, Cdca3, Cdca4, Cdca5, Cdca7, Cdca7l, Cdca8, Cdh1, Cdh10, Cdh2, Cdh22, Cdh23, Cdh24, Cdh4, Cdin1, Cdip1, Cdipt, Cdiptos, Cdk1, Cdk10,
Cdk11b, Cdk12, Cdk13, Cdk15, Cdk16, Cdk17, Cdk18, Cdk19, Cdk2, Cdk20, Cdk2ap1, Cdk2ap2, Cdk4, Cdk5, Cdk5r1, Cdk5rap1, Cdk5rap2, Cdk5rap3, Cdk6, Cdk7, Cdk8, Cdk9, Cdkal1, Cdkl1, Cdkl3,
Cdkn1a, Cdkn1b, Cdkn2a, Cdkn2aip, Cdkn2b, Cdkn2d, Cdnf, Cdon, Cdpf1, Cdr2, Cds2, Cdt1, Cdv3, Cdx2, Cdyl, Cebpd, Cebpz, Cecr2, Celf1, Celf2, Celf3, Celf5, Celf6, Cemip2, Cenatac,
Cenpa, Cenpb, Cenpc1, Cenpe, Cenph, Cenpi, Cenpk, Cenpl, Cenpn, Cenpo, Cenpp, Cenpq, Cenps, Cenpt, Cenpu, Cenpv, Cenpw, Cenpx, Cep104, Cep112, Cep120, Cep128, Cep131, Cep135, Cep152,
Cep162, Cep164, Cep170, Cep19, Cep192, Cep20, Cep250, Cep295, Cep350, Cep41, Cep44, Cep55, Cep57, Cep57l1, Cep63, Cep68, Cep70, Cep72, Cep76, Cep78, Cep83, Cep85, Cep89, Cep95, Cep97,
Cept1, Cercam, Cerk, Cerkl, Cers1, Cers2, Cers6, Ces1d, Ces2g, Cetn4, Cfap100, Cfap119, Cfap161, Cfap184, Cfap20, Cfap210, Cfap251, Cfap263, Cfap298, Cfap300, Cfap410, Cfap44, Cfap45, Cfap46, Cfap52,
Cfap54, Cfap57, Cfap61, Cfap69, Cfap70, Cfap74, Cfap97, Cfap97d1, Cfap97d2, Cfb, Cfdp1, Cfh, Cfl1, Cflar, Cgrrf1, Chac2, Chadl, Chaf1a, Chaf1b, Champ1, Chchd1, Chchd10, Chchd2, Chchd2l2, Chchd3,
Chchd4, Chchd5, Chchd7, Chd1, Chd1l, Chd2, Chd4, Chd5, Chd6, Chd7, Chd8, Chd9, Chek1, Chek2, Cherp, Chfr, Chic2, Chid1, Chil5, Chka, Chkb, Chm, Chmp1a, Chmp1b2, Chmp2a,
Chmp2b, Chmp3, Chmp4b, Chmp5, Chmp7, Chn1, Chordc1, Chp1, Chpf, Chpf2, Chrdl2, Chrna4, Chrna9, Chrnb2, Chrnb3, Chrnd, Chst10, Chst11, Chst12, Chsy1, Chtf18, Chtf8, Chtop, Chuk, Churc1,
Ciao1, Ciao2a, Ciao2b, Ciao3, Ciapin1, Ciart, Cib1, Cibar1, Cic, Cidec, Ciita, Cilk1, Cimap2, Cimip5, Cinp, Cip2a, Cipc, Cirbp, Ciroz, Cirsr, Cisd1, Cisd3, Cish, Cit, Cited1,
Cited2, Cited4, Ciz1, Ckap2, Ckap2l, Ckap5, Cks1b, Clasp1, Clasrp, Clcc1, Clcn2, Clcn3, Clcn4, Clcn5, Clcn7, Cldn19, Cldn4, Cldnd1, Clec11a, Clec16a, Clec2d, Clec2g, Clec3a, Clec4g, Clhc1,
Clic1, Clic4, Clint1, Clip1, Clip3, Clk1, Clk2, Clk4, Cln3, Cln5, Cln6, Cln8, Clns1a, Clock, Clp1, Clpb, Clpp, Clptm1, Clptm1l, Clpx, Clstn3, Clta, Cltb, Cltc, Cluh,
Clybl, Cmah, Cmc1, Cmc2, Cmip, Cmklr1, Cmss1, Cmtm3, Cmtm4, Cmtm5, Cmtm6, Cmtm8, Cmtr1, Cmtr2, Cnbd1, Cnbp, Cndp2, Cnep1r1, Cnih1, Cnih2, Cnih4, Cnksr1, Cnksr3, Cnn3, Cnnm1,
Cnnm3, Cnnm4, Cnot1, Cnot10, Cnot11, Cnot12, Cnot2, Cnot3, Cnot4, Cnot6, Cnot6l, Cnot8, Cnot9, Cnp, Cnppd1, Cnpy1, Cnpy3, Cnpy4, Cnr2, Cnst, Cntd1, Cntfr, Cntn1, Cntnap2, Cntnap4,
Cntrl, Coa3, Coa4, Coa5, Coa6, Coa7, Coa8, Coasy, Cog1, Cog2, Cog3, Cog4, Cog5, Cog6, Cog7, Cog8, Coil, Col15a1, Col17a1, Col19a1, Col1a1, Col1a2, Col23a1, Col25a1, Col26a1,
Col27a1, Col2a1, Col4a1, Col4a2, Col4a4, Col5a1, Col8a2, Col9a2, Col9a3, Colq, Commd1, Commd10, Commd2, Commd3, Commd4, Commd5, Commd6, Commd7, Commd8, Commd9, Comtd1, Cop1, Copa, Copb1, Copb2,
Cope, Copg1, Copg2, Coprs, Cops2, Cops3, Cops4, Cops5, Cops6, Cops7a, Cops7b, Cops8, Cops9, Copz1, Coq10b, Coq2, Coq3, Coq4, Coq5, Coq6, Coq8a, Coq8b, Coq9, Coro1a, Coro1b,
Coro1c, Coro2a, Coro7, Cotl1, Cox10, Cox11, Cox14, Cox15, Cox16, Cox17, Cox18, Cox19, Cox4i1, Cox4i2, Cox5a, Cox5b, Cox5b-ps, Cox6a1, Cox6b2, Cox6c, Cox7a1, Cox7a2, Cox7a2l, Cox7c, Cox8c,
Coxfa4, Cpap, Cpd, Cpeb3, Cplane1, Cplane2, Cplx3, Cpm, Cpne1, Cpne2, Cpne3, Cpne4, Cpne5, Cpne9, Cpox, Cpq, Cpsf1, Cpsf2, Cpsf3, Cpsf4, Cpsf4l, Cpsf6, Cpsf7, Cpt1b, Cpt1c,
Cpt2, Cptp, Cpxm1, Cr1l, Cr2, Cracr2a, Cracr2b, Cradd, Cramp1, Crat, Crb3, Crbn, Crcp, Creb1, Creb3, Crebl2, Crebrf, Crebzf, Creld1, Creld2, Crem, Crip1, Crip2, Crip3, Cript,
Crk, Crkl, Crlf2, Crls1, Crnkl1, Crnn, Crocc, Crot, Crtc1, Crtc2, Cry1, Cry2, Cryaa, Cryba2, Cryba4, Crybg2, Crygn, Crygs, Cryl1, Cryz, Cs, Csad, Csdc2, Csde1, Cse1l,
Csk, Csnk1a1, Csnk1d, Csnk1e, Csnk1g1, Csnk1g2, Csnk1g3, Csnk2a1, Csnk2a2, Csnk2b, Cspg4b, Cspg5, Cspp1, Csrnp2, Csrp1, Cst3, Cstad, Cstb, Cstdc2, Cstf2, Cstf2t, Cstl1, Ctag2, Ctbp1, Ctbs,
Ctc1, Ctcf, Ctdnep1, Ctdp1, Ctdsp1, Ctdsp2, Ctdspl, Ctdspl2, Cth, Ctnna3, Ctnnal1, Ctnnb1, Ctnnbip1, Ctnnbl1, Ctnnd1, Ctns, Ctps1, Ctps2, Ctr9, Ctsa, Ctsb, Ctsc, Ctsd, Ctse, Ctsk,
Ctsl, Ctso, Cttnbp2nl, Ctu1, Ctu2, Ctxn1, Ctxn2, Cuedc1, Cuedc2, Cul2, Cul3, Cul4a, Cul5, Cul7, Cul9, Cuta, Cutc, Cux1, Cux2, Cwc25, Cwc27, Cwf19l2, Cx3cl1, Cx3cr1, Cxcl1,
Cxcl12, Cxcl13, Cxcl16, Cxcr4, Cxcr5, Cxcr6, Cxxc1, Cxxc4, Cxxc5, Cyb561a3, Cyb561d1, Cyb561d2, Cyb5a, Cyb5b, Cyb5d1, Cyb5d2, Cyb5r1, Cyb5r3, Cyb5r4, Cyb5rl, Cyba, Cybc1, Cyc1, Cycs, Cyhr1,
Cyld, Cyp1b1, Cyp2b10, Cyp2b23, Cyp2d22, Cyp2g1, Cyp2s1, Cyp2w1, Cyp39a1, Cyp46a1, Cyp4b1, Cyp4f13, Cyp4f17, Cyp51, Cyren, Cyrib, Cys1, Cyth1, Cyth2, Cyth3, Cytip, Czib, D130052B06Rik, D16Ertd472e, D17H6S53E,
D2hgdh, D330020A13Rik, D430019H16Rik, D430041D05Rik, D5Ertd579e, D630036H23Rik, D7Ertd443e, D8Ertd738e, D930048N14Rik, Daam1, Daam2, Dab1, Dab2, Dab2ip, Dach1, Dact3, Dad1, Dag1, Dagla, Daglb, Dalrd3, Dand5, Dap, Dap3, Dapk2,
Dapk3, Dapp1, Dars1, Daw1, Daxx, Dazap1, Dazap2, Dbf4, Dbi, Dbil5, Dbn1, Dbndd1, Dbndd2, Dbnl, Dbp, Dbr1, Dbt, Dcaf1, Dcaf10, Dcaf11, Dcaf13, Dcaf15, Dcaf17, Dcaf4, Dcaf6,
Dcaf7, Dcaf8, Dcakd, Dcbld1, Dcc, Dcdc2a, Dcdc2b, Dck, Dclk1, Dclk2, Dclre1a, Dclre1b, Dclre1c, Dcp1a, Dcp1b, Dcp2, Dcph1, Dcps, Dcst1, Dctd, Dctn1, Dctn2, Dctn5, Dctn6, Dctpp1,
Dcun1d1, Dcun1d3, Dcun1d4, Dcun1d5, Dda1, Ddb1, Ddb2, Ddc, Ddhd1, Ddhd2, Ddi2, Ddias, Ddit3, Ddit4, Ddost, Ddr1, Ddrgk1, Ddt, Ddx1, Ddx10, Ddx11, Ddx18, Ddx19a, Ddx19b, Ddx20,
Ddx21, Ddx23, Ddx24, Ddx25, Ddx27, Ddx31, Ddx39a, Ddx39b, Ddx3x, Ddx3y, Ddx4, Ddx41, Ddx42, Ddx46, Ddx47, Ddx49, Ddx50, Ddx51, Ddx52, Ddx54, Ddx55, Ddx56, Ddx59, Ddx6, Deaf1,
Decr2, Dedd, Dedd2, Def6, Def8, Defb30, Defb38, Defb39, Degs1, Dennd10, Dennd11, Dennd1a, Dennd1b, Dennd1c, Dennd2a, Dennd2c, Dennd2d, Dennd3, Dennd4a, Dennd4b, Dennd4c, Dennd5a, Dennd6a, Dennd6b, Denr,
Depdc1b, Depdc5, Depdc7, Deptor, Derl1, Derl2, Derpc, Desi1, Desi2, Det1, Dexi, Dffa, Dffb, Dgat1, Dgat2, Dgcr6, Dgcr8, Dgka, Dgkb, Dgke, Dgkg, Dgkh, Dgkq, Dgkz, Dglucy,
Dguok, Dhcr24, Dhcr7, Dhdds, Dhfr, Dhodh, Dhps, Dhrs1, Dhrs13, Dhrs3, Dhrs4, Dhrs7, Dhrs7b, Dhrs9, Dhx15, Dhx16, Dhx29, Dhx30, Dhx32, Dhx33, Dhx34, Dhx35, Dhx36, Dhx38, Dhx40,
Dhx8, Dhx9, Diaph1, Diaph3, Dicer1, Dido1, Dimt1, Dip2a, Dip2b, Dipk1a, Dipk1c, Dipk2a, Dis3, Dis3l2, Disc1, Disp1, Disp2, Dixdc1, Dkc1, Dlat, Dld, Dlec1, Dleu7, Dlg4, Dlgap3,
Dlgap4, Dlgap5, Dlk1, Dll1, Dlx1, Dlx4, Dmac1, Dmac2, Dmac2l, Dmap1, Dmc1, Dmp1, Dmpk, Dmrt2, Dmtf1, Dmwd, Dmxl1, Dmxl2, Dna2, Dnaaf1, Dnaaf10, Dnaaf19, Dnaaf2, Dnaaf3, Dnaaf5,
Dnah10, Dnah12, Dnah17, Dnah9, Dnai1, Dnai7, Dnaja1, Dnaja2, Dnaja3, Dnaja4, Dnajb1, Dnajb11, Dnajb14, Dnajb2, Dnajb4, Dnajb5, Dnajb6, Dnajc10, Dnajc11, Dnajc12, Dnajc13, Dnajc14, Dnajc16, Dnajc17, Dnajc18,
Dnajc19, Dnajc2, Dnajc21, Dnajc24, Dnajc25, Dnajc3, Dnajc30, Dnajc4, Dnajc5, Dnajc5g, Dnajc6, Dnajc7, Dnajc8, Dnajc9, Dnal1, Dnal4, Dnali1, Dnase1l1, Dnase2a, Dnhd1, Dnlz, Dnm1, Dnm1l, Dnm2, Dnm3,
Dnmt1, Dnmt3a, Dnpep, Dnph1, Dntt, Dnttip1, Dnttip2, Dock10, Dock11, Dock2, Dock4, Dock5, Dock6, Dock7, Dock8, Dohh, Dok1, Dok2, Dok4, Dolk, Dolpp1, Donson, Dop1a, Dop1b, Dot1l,
Dpcd, Dpf1, Dpf2, Dph1, Dph2, Dph3, Dph5, Dph7, Dpm1, Dpm2, Dpm3, Dpp10, Dpp3, Dpp6, Dpp7, Dpp8, Dpp9, Dppa3, Dpy19l1, Dpy19l3, Dpy19l4, Dpy30, Dpysl2, Dpysl3, Dr1,
Dram1, Dram2, Drap1, Drc1, Drc10, Drc2, Drc3, Drc4, Drc8, Drd1, Drd4, Drg1, Drg2, Drosha, Dscc1, Dst, Dstn, Dtd1, Dtd2, Dtl, Dtnb, Dtnbp1, Dtwd1, Dtwd2, Dtx1,
Dtx2, Dtx3, Dtx3l, Dtx4, Dtymk, Duox2, Duoxa2, Dus1l, Dus2, Dus4l, Dusp1, Dusp10, Dusp11, Dusp12, Dusp13, Dusp14, Dusp19, Dusp2, Dusp23, Dusp26, Dusp3, Dusp4, Dusp5, Dusp6, Dusp7,
Dut, Dux, Dvl1, Dvl2, Dxo, Dym, Dync1li1, Dync2h1, Dync2li1, Dynll1, Dynll2, Dynlrb1, Dynlrb2, Dynlt2b, Dynlt4, Dynlt5, Dyrk1a, Dyrk1b, Dyrk2, Dyrk3, Dyrk4, Dzank1, Dzip1l, Dzip3, E130208F15Rik,
E2f3, E2f4, E2f5, E2f6, E2f8, E4f1, Eaf1, Eaf2, Eapp, Ears2, Ebag9, Ebf1, Ebf2, Ebf3, Ebna1bp2, Ebp, Ebpl, Ecd, Ece1, Ece2, Ech1, Echdc1, Echdc2, Echs1, Eci1,
Eci2, Eci3, Ecpas, Ect2, Eda, Edar, Edc3, Edc4, Edem2, Edem3, Edf1, Edil3, Edn1, Edrf1, Eed, Eef1a1, Eef1akmt3, Eef1akmt4, Eef1b2, Eef1d, Eef1e1, Eef1g, Eef2, Eef2k, Eef2kmt,
Eefsec, Eeig1, Eeig2, Eepd1, Efcab11, Efcab6, Efcab7, Efcab9, Efemp2, Efhb, Efhd2, Efl1, Efna1, Efna2, Efna3, Efna4, Efnb1, Efs, Eftud2, Egln1, Egln2, Egln3, Egr1, Egr2, Egr3,
Ehbp1, Ehbp1l1, Ehd1, Ehd3, Ehd4, Ehmt1, Ehmt2, Eid2b, Eif1, Eif1a, Eif1ad, Eif1ax, Eif1b, Eif2a, Eif2ak1, Eif2ak2, Eif2ak3, Eif2ak4, Eif2b1, Eif2b3, Eif2b4, Eif2b5, Eif2d, Eif2s1, Eif2s2,
Eif2s3x, Eif3a, Eif3b, Eif3c, Eif3d, Eif3e, Eif3f, Eif3g, Eif3h, Eif3i, Eif3j2, Eif3k, Eif3l, Eif3m, Eif4a1, Eif4a2, Eif4a3, Eif4b, Eif4e, Eif4e2, Eif4ebp2, Eif4enif1, Eif4g1, Eif4g2, Eif4g3,
Eif4h, Eif5, Eif5a, Eif5a2, Eif5b, Eif6, Eipr1, Elac1, Elac2, Elapor1, Elavl2, Elf2, Elf3, Elf4, Elf5, Elfn1, Elk1, Elk3, Elk4, Ell, Ell2, Ell3, Elmo1, Elmo2, Elmo3,
Elmod2, Elmod3, Eloa, Elof1, Elovl4, Elovl5, Elovl6, Elovl7, Elp1, Elp2, Elp3, Elp4, Elp5, Elp6, Emc10, Emc2, Emc3, Emc4, Emc6, Emc7, Emc9, Emd, Eme1, Emg1, Emid1,
Eml1, Eml3, Eml4, Eml5, Emp1, Emp3, Emsy, Emx2, Enah, Enc1, Endod1, Endog, Endou, Endov, Engase, Enho, Enkd1, Enkur, Eno1, Eno2, Eno3, Eno4, Enoph1, Enox2, Entpd1,
Entpd3, Entpd5, Entpd6, Entpd7, Entr1, Entrep1, Entrep2, Entrep3, Eny2, Ep300, Ep400, Epas1, Epb41, Epb41l1, Epb41l2, Epb41l4a, Epb41l4b, Epb41l5, Epb42, Epc1, Epc2, Epg5, Epha2, Epha3, Epha4,
Epha7, Ephb1, Ephb2, Ephb3, Ephb4, Ephb6, Ephx1, Epm2aip1, Epn1, Epn2, Epo, Epop, Eprs1, Eps15, Eps15l1, Eps8l1, Epsti1, Erap1, Erbin, Erc1, Ercc1, Ercc2, Ercc3, Ercc4, Ercc5,
Ercc6l, Ercc6l2, Ercc8, Erg28, Ergic1, Ergic2, Ergic3, Erh, Eri1, Eri2, Erlec1, Erlin1, Erlin2, Ermp1, Ern1, Ero1a, Ero1b, Erp27, Erp29, Erp44, Errfi1, Esam, Esco1, Esco2, Esd,
Esf1, Espl1, Espn, Esr2, Esrp2, Esrra, Esrrb, Ess2, Esyt1, Esyt2, Esyt3, Etaa1, Etf1, Etfa, Etfb, Etfbkmt, Etfdh, Etfrf1, Etl4, Etnk1, Etnk2, Ets1, Ets2, Etv2, Etv4,
Etv5, Etv6, Eva1b, Eva1c, Evc2, Evi2a, Evi2b, Evi5, Evl, Ewsr1, Exd1, Exd2, Exo1, Exo5, Exoc1, Exoc2, Exoc3, Exoc4, Exoc5, Exoc6b, Exoc7, Exog, Exosc1, Exosc2, Exosc4,
Exosc5, Exosc7, Exosc8, Exosc9, Exph5, Ext1, Ext2, Extl2, Extl3, Eya3, Ezh1, Ezh2, Ezr, F2r, F3, F8, Faah, Faap100, Faap20, Faap24, Fabp5, Fabp6, Fabp7, Fadd, Fads1,
Faf1, Faf2, Fah, Fahd1, Faim, Fam107b, Fam110b, Fam110d, Fam114a2, Fam117a, Fam117b, Fam120a, Fam120b, Fam120c, Fam131b, Fam133b, Fam13b, Fam149b, Fam151b, Fam161b, Fam163b, Fam168a, Fam168b, Fam169a, Fam171a2,
Fam171b, Fam186b, Fam193a, Fam193b, Fam199x, Fam204a, Fam20b, Fam216a, Fam219a, Fam219b, Fam220a, Fam221a, Fam222a, Fam222b, Fam227a, Fam227b, Fam228b, Fam229a, Fam229b, Fam234b, Fam32a, Fam3a, Fam3c, Fam50a, Fam53a,
Fam53b, Fam53c, Fam72a, Fam76a, Fam76b, Fam78a, Fam81a, Fam8a1, Fam90a1b, Fam98a, Fam98b, Fam98c, Fan1, Fanca, Fancc, Fancd2, Fance, Fancg, Fanci, Fancm, Fank1, Fap, Far1, Farp1, Farp2,
Farsa, Fas, Fasn, Fastk, Fastkd1, Fastkd2, Fastkd3, Fat1, Fau, Fbf1, Fbh1, Fbl, Fblim1, Fbln1, Fbn1, Fbn2, Fbrsl1, Fbxl12, Fbxl13, Fbxl14, Fbxl16, Fbxl17, Fbxl18, Fbxl19, Fbxl20,
Fbxl21, Fbxl3, Fbxl4, Fbxl5, Fbxl6, Fbxl9, Fbxo10, Fbxo11, Fbxo15, Fbxo16, Fbxo17, Fbxo2, Fbxo21, Fbxo22, Fbxo27, Fbxo28, Fbxo31, Fbxo33, Fbxo34, Fbxo36, Fbxo38, Fbxo39, Fbxo42, Fbxo43, Fbxo44,
Fbxo45, Fbxo46, Fbxo47, Fbxo48, Fbxo5, Fbxo6, Fbxo7, Fbxo8, Fbxo9, Fbxw11, Fbxw13, Fbxw17, Fbxw2, Fbxw25, Fbxw4, Fbxw5, Fbxw7, Fbxw9, Fcamr, Fcf1, Fcho1, Fchsd1, Fchsd2, Fcmr, Fcrlb,
Fcsk, Fdft1, Fdps, Fdx1, Fdx2, Fdxacb1, Fdxr, Fech, Fem1a, Fem1b, Fem1c, Fer1l4, Fermt2, Fermt3, Fez1, Fgd2, Fgd4, Fgd5, Fgd6, Fgf1, Fgf10, Fgf13, Fgf18, Fgf2, Fgf9,
Fgfr1, Fgfr1op2, Fgfr3, Fgfrl1, Fggy, Fgl2, Fh1, Fhip1b, Fhip2a, Fhit, Fhl4, Fhod1, Fhod3, Fibin, Fibp, Fig4, Fignl1, Fimp1, Fis1, Fitm2, Fiz1, Fkbp10, Fkbp14, Fkbp15, Fkbp1a,
Fkbp2, Fkbp3, Fkbp4, Fkbp5, Fkbp7, Fkbp8, Fkbp9, Fkbpl, Flad1, Flcn, Fli1, Flna, Flot1, Flot2, Flt3l, Flvcr1, Flvcr2, Flywch1, Fmc1, Fmnl1, Fmnl3, Fmo1, Fmr1, Fn1, Fn3k,
Fn3krp, Fnbp1, Fnbp4, Fndc1, Fndc11, Fndc3a, Fndc4, Fndc7, Fndc8, Fnip1, Fnip2, Fnta, Fntb, Focad, Fos, Fosb, Fosl2, Foxa3, Foxf1, Foxj1, Foxj3, Foxk1, Foxk2, Foxl2, Foxm1,
Foxn2, Foxn3, Foxo3, Foxo4, Foxo6, Foxp1, Foxp2, Foxp4, Foxr2, Foxred1, Foxred2, Foxs1, Fpgs, Fpgt, Fra10ac1, Fras1, Frat2, Frem1, Frem2, Frg1, Frg2f1, Frmd3, Frmd4b, Frmd5, Frmd6,
Frmd8, Frmpd1, Frrs1, Frrs1l, Frs2, Frs3, Fryl, Frzb, Fscn1, Fsd1l, Fstl3, Fth1, Ftl1, Fto, Ftsj1, Ftsj3, Fubp1, Fubp3, Fuca1, Fuca2, Fundc1, Fundc2, Fuom, Fus, Fut1,
Fut10, Fut2b, Fut4, Fut7, Fuz, Fv1, Fxr1, Fxr2, Fxyd3, Fxyd5, Fyb1, Fyco1, Fyn, Fyttd1, Fzd10, Fzd2, Fzd3, Fzd5, Fzd7, Fzr1, G2e3, G3bp2, G430095P16Rik, G6pc3, G6pdx,
Gaa, Gab2, Gabarap, Gabbr1, Gabbr2, Gabpb1, Gabpb2, Gabrr2, Gad1, Gadd45a, Gadd45b, Gadd45g, Gak, Gal, Gale, Galk2, Galns, Galnt1, Galnt11, Galnt15, Galnt16, Galnt2, Galnt3, Galnt4, Galnt9,
Galr3, Galt, Gamt, Gan, Ganab, Ganc, Gap43, Gapdh, Gapdhs, Gapvd1, Garem1, Garin1b, Garin3, Garin5a, Garnl3, Gars1, Gart, Gas2l1, Gas2l3, Gas7, Gask1b, Gata3, Gata3os, Gata3un, Gata4,
Gata5, Gata6, Gatad1, Gatad2a, Gatad2b, Gatb, Gatc, Gatd1, Gatd3a, Gatm, Gba1, Gba2, Gbe1, Gbf1, Gbgt1, Gbp4, Gbp7, Gbp8, Gbp9, Gbx1, Gbx2, Gcat, Gcc1, Gcdh, Gcgr,
Gck, Gckr, Gclc, Gclm, Gcm2, Gcn1, Gcnt2, Gcnt4, Gcsh, Gdap2, Gde1, Gdf1, Gdf15, Gdf5, Gdf9, Gdi1, Gdi2, Gdpd1, Gdpd2, Gdpd3, Gdpd5, Gdpgp1, Gem, Gemin2, Gemin4,
Gemin5, Gemin6, Gemin7, Gemin8, Gen1, Get3, Get4, Gfap, Gfm1, Gfm2, Gfod1, Gfod2, Gfpt1, Gfus, Gga1, Gga3, Ggact, Ggcx, Ggh, Ggn, Ggnbp1, Ggnbp2, Ggps1, Ggt1, Ggt5,
Ggt7, Ggta1, Gh, Ghitm, Ghr, Gid4, Gid8, Gigyf1, Gigyf2, Gimap1, Gimap6, Gimap7, Gimap8, Gimap9, Gin1, Ginm1, Gins1, Gins2, Gins3, Gins4, Gipc1, Git1, Git2, Gja3, Gja4,
Gjb3, Gjb5, Gjc1, Gk, Gk5, Gkap1, Gla, Glb1, Glb1l, Glcci1, Glce, Gle1, Glg1, Gli2, Glipr1, Glipr2, Glis2, Glis3, Glmn, Glmp, Glo1, Glod4, Glra1, Glrx2, Glrx3,
Glrx5, Gls, Gls2, Glt6d2, Glt8d1, Gltp, Glud1, Glul, Glyr1, Gm10295, Gm10300, Gm10382, Gm10392, Gm10428, Gm10549, Gm10643, Gm10644, Gm10715, Gm10717, Gm10719, Gm10720, Gm10722, Gm10762, Gm10778, Gm10800,
Gm10941, Gm10961, Gm10964, Gm11042, Gm11110, Gm11168, Gm11175, Gm11437, Gm11444, Gm11627, Gm12258, Gm13889, Gm15557, Gm16181, Gm16253, Gm17349, Gm17535, Gm17545, Gm19426, Gm20390, Gm20403, Gm20422, Gm20431, Gm20449, Gm20458,
Gm20503, Gm20517, Gm20604, Gm20695, Gm20708, Gm20715, Gm21738, Gm21886, Gm21976, Gm21983, Gm21985, Gm2381, Gm26566, Gm26920, Gm26938, Gm26965, Gm27027, Gm27029, Gm28036, Gm28038, Gm28041, Gm28042, Gm28043, Gm28047, Gm28051
